# negative regulation of signaling

Organism: Rattus norvegicus
Source: Gene Ontology annotations
Aspect: biological process
Further genes annotated only to more specific terms: 1679
Evidence codes: IEA electronic annotation; ISO sequence orthology; ISS sequence or structural similarity

Any process that stops, prevents, or reduces the frequency, rate or extent of a signaling process.

Genes annotated directly (2):
- Ppp3cb (protein phosphatase 3 catalytic subunit beta): involved in, ISS; ISO
- Ppp3ca (protein phosphatase 3 catalytic subunit alpha): involved in, ISS; ISO

Genes annotated directly: involved in, IEA (6):
Hdac1, Hdac1l, Hdac2, Hmgcr, Inha, Pten

Identifier: GO:0023057
Parent terms: is a regulation of signaling; is a negative regulation of biological process
Regulates: negatively regulates signaling
Child terms with annotated genes: negative regulation of receptor recycling (5); negative regulation of signal transduction (1551); negative regulation of hormone secretion (112); negative regulation of synaptic transmission (64); negative regulation of Wnt protein secretion (1); negative regulation of retrograde trans-synaptic signaling by neuropeptide (1)
